Organism: Schizosaccharomyces pombe
Source: PomBase single-locus phenotype annotations

Genes whose perturbation gives this phenotype (6):
- bqt1 (bouquet formation protein Bqt1): bqt1delta (deletion, microscopy) PMID:29123917
- mcp7 (protein Mcp7): mcp7delta (deletion, microscopy) PMID:15210864
- mes1 (protein Mes1): mes1-K0 (amino_acid_mutation, Not assayed or wild type, microscopy) PMID:21389117
- meu13 (TBPIP family protein): meu13delta (deletion, microscopy) PMID:29123917; meu13delta (deletion, microscopy) PMID:15210864
- rdh54 (ATP-dependent DNA translocase Rdh54): rdh54delta (deletion, microscopy) PMID:29123917
- slp1 (ubiquitin ligase Slp1): slp1-NF410 (unknown, Not assayed or wild type, microscopy) PMID:21389117

Phenotype: delayed onset of meiosis I
A cellular process phenotype in which the first meiotic nuclear division begins later than normal.
Identifier: FYPO:0004994
Synonyms: delayed meiosis I; delayed onset of first meiotic nuclear division
Parent terms: is a abnormal meiosis
